Organism: Mus musculus
Source: Mouse Genome Informatics, Mammalian Phenotype annotations of single-gene genotypes

Genes whose perturbation gives this phenotype (1):
- Kl (klotho): Kl<kl>/Kl<kl> PMID:15037532

Phenotype: calcified aortic valve annulus
pathologic deposition of calcium salts in the aortic valve annulus
Identifier: MP:0031519
Synonyms: aortic annular calcification; aortic annulus calcification; aortic anulus calcification; aortic valve annulus calcification; aortic valve anulus calcification; calcified aortic valve anulus
Parent terms: is a calcified aortic valve; is a abnormal aortic valve annulus morphology
